# ZNF423 (zinc finger protein 423)

Organism: Homo sapiens
Source: ChEA3, ARCHS4 co-expression library
Content: the 300 genes whose expression follows the factor's most closely across public RNA-seq samples

Co-expressed genes (300):
RCOR2 MARCKSL1 LRRN1 CNTFR SALL2 AUTS2 DPYSL3 PTPRS VANGL2 TUBB2B CACNG7 CECR2 ZNF532 NKAIN1 DCHS1 IL17RD IGLON5 SEMA6A NLGN2 DPYSL5 TMEFF1 CACHD1 KIF1B SBK1 ADGRL2
RGMA NEO1 TEAD2 B4GALNT4 IGF2BP1 LLGL1 FGFR1 CELF3 SEPTIN3 PLPPR3 MAGED4B SDK2 CRMP1 NCAM1 NREP RBFOX2 CDH2 ZIC3 ZIC1 SOX2 BOC GRIK5 MYH10 FAM171A2 DPYSL4
ADGRL1 DBN1 ADAMTS7 IGDCC3 GPC4 COL26A1 ZNF608 SALL1 TUBA1A CRB2 NES LIN28A RND2 GPR37L1 TSPAN11 ATCAY SSBP3 FBN3 CBX1 SPSB4 TUBB3 SMO LRRC4B DCLK2 TRIM71
GPC2 PHF21B TSPAN18 ZNF618 FZD3 TUBB ZNF219 ACVR2B OLFM2 MAP6 APC2 SEMA6C EFS NLGN4X ZIC2 KIF3C SMARCA4 FZD7 STOX2 PRRC2B MN1 CLIP3 AGAP1 KIF1A GLI3
CELSR3 ABI2 GLI2 WSCD1 DNAJB5 PCDHGB6 WASF3 DRAXIN DDR1 IGFBPL1 BRSK2 ZIC5 ST8SIA2 PBX1 TENM3 ARHGAP33 CDON PHC1 TCF7L1 PCBP4 NSG2 NYNRIN ZNF462 MEGF8 EBF3
SOX12 NR2F1 CTNND2 HNRNPA1 VRTN MPDZ MAGED1 SYNGAP1 MACROH2A2 ADD2 MAGED4 MAP2 MEX3A IGKV1D-35 HS6ST1 PODXL CRACD TENM4 ZNF521 SEPHS1 YWHAE PKIA SOX1 CDH4 LRIG1
HIP1 KCNQ2 PALM GDI1 FNBP1L KIF5C ARVCF ADGRL3 TUBB2A CADM4 CBX2 CBX5 MAPT PTPRG FAM131B GREB1L ELAVL3 CAMSAP1 SYT11 MYEF2 PTPRD QKI DTX4 RHBDL3 ZFHX4
SLC7A3 LINGO1 POU3F3 EXTL3 AIF1L PEG10 EPHB2 BCL9 PTOV1 MEGF10 WNK2 CACNG4 SORCS2 KDM1A ATP1A2 RNF144A PCGF2 NIPSNAP1 SDC3 ZSCAN10 ZMYM3 FSD1 ROBO1 MAGI1 AFDN
NOVA2 DCLK1 BASP1 OBSL1 TUB CTNNA2 SOX21 POU3F2 ANOS1 FGFBP3 PCDHGC4 ZNF853 MAPK8IP1 PLP2 FEZ1 TAGLN2 KIF26A TAFA5 EFNB2 PFKM PRR36 XKR7 GPR173 ASTN1 PSIP1
MSANTD3-TMEFF1 NRXN2 NAV1 NYAP1 TMSB15A RIMS4 ARPC1B SFRP2 USP22 TTYH1 KLHL23 TTC3 PLEKHG4B HNRNPA0 DAB2IP CELSR2 HDAC2 CHD7 NT5DC2 SMARCC1 MDGA1 RCN2 CNTNAP2 PTMS SV2A
TMEM178B STMN4 PCYT1B GAP43 DZIP1 NOTCH3 ZMIZ1 ANXA11 FAM171A1 TRIB2 CCDC184 PKDCC LOC102724560 ANKRD13B PPM1L REEP2 GTF2I PATZ1 GPRC5B NOVA1 KIAA1549 NINL DNMT3B TRIM67 ZNF358
SMARCD3 LRRC55 ENAH NDN TET1 VAMP8 PNMA8A IGF2BP3 TCAF1 TLE1 RUFY3 SMOC1 UCHL1 PLPP7 ISYNA1 VAT1L ADCY2 GTF2IP4 SCRN1 FGD1 WLS PFN2 KIF21B FAM219A DCAF12L2
